exit from mitosis
Homo sapiens, Harmonizome dataset GO Biological Process Annotations 2025

The cell cycle process where a cell leaves M phase. M phase is the part of the mitotic cell cycle during which mitosis and cytokinesis take place. (Gene Ontology, GO_0010458)

Link: http://amigo.geneontology.org/amigo/term/GO:0010458
Set type: biological process
Association: gene-biological process associations from curated gene annotations
Measurement: association by literature curation

Genes (11):
UBE2S, CHMP7, CTDP1, CHMP4B, SPAST, CHMP2A, EPS8, UBE2C, PPP2R2D, CLASP1, CLASP2
